ROS1 human kinase ARCHS4 coexpression
Homo sapiens, Enrichr library ARCHS4 Kinases Coexp

Set type: genes whose expression correlates most with the named gene across public RNA-seq samples
Resource: http://amp.pharm.mssm.edu/archs4

Genes (299):
AC234582.2, LIMA1, TUBBP5, RHOBTB2, DSC3, ANGPTL4, TANC1, MACF1, BTG4, SPTBN1, SLCO2A1, OOEP, TNS3, CTSH, TMEM100, ZAR1, SH2D4A, STOM, ZP2, DUOX1, CACNA2D2, IRF6, ALS2CL, CLIC5, SEMA3G,
ITGA3, PRH2, SLC26A9, TBX4, PALLD, UNC13B, IGSF10, ASTL, ANOS1, TNS1, LCN1, REC114, CYP2B7P, TGFBR2, SLC38A8, MS4A15, ALDH3A2, ITGA6, CTNND1, TUBB7P, MTUS1, MPZL2, LAMB3, SFTPA2, H1-8,
PTPRB, CDC50A, LMO7, KIAA1671, AHCYL2, TRAM1, AHR, TMEM63B, TUBB8P7, CA6, TUBB8, HTN1, ABCA12, CTNNA1, MUC1, ZNF840P, CAV2, NDNF, MMP10, PALM2AKAP2, KPNA7, MFAP4, C1orf116, CLDN18, DOCK9,
MYO1C, CD55, PERP, RNF145, SCGB3A1, PAX9, COL4A3, APLP2, KANK2, GPR87, FURIN, LRRK2, GPRC5A, CRYBG1, MAP3K6, SFTPD, PRR4, SNX30, PRB4, ZP4, ABHD2, ADGRF5, WEE2, C11orf40, SH3D19,
SFTPC, LAMC2, DNMT1, VWA2, CAPN8, MTMR3, ACCSL, CGNL1, PROSER1, ATP11A, ITGAV, MARCO, ARHGAP31, ENTREP1, SERPING1, ADH1B, ALOX15B, PDXK, LAMA3, SDC4, ATOH8, RP11-723O4.6, ITPR3, MKRN6P, KRT17,
NLRP5, KRT16P2, SLC9A1, TNS2, EBLN1, GDF9, CAPN2, KDM1B, PRB2, AHNAK, H6PD, ARB2BP, ACTL8, SCNN1A, SFTPB, NKX2-1, CDH3, ADAMTS7P3, DRAM1, RRBP1, CYP4B1, DSG3, CLCA2, SUPT20HL2, TMT1A,
NDST1, COL4A4, TUBB8B, MYO1B, ITGB6, CXCL17, FSTL3, CRTAC1, TMEM125, CGN, SERPINB5, ITPKC, SGMS2, SFTA2, C16orf89, PTPRM, RAB11FIP1, PHF2P2, FZD6, RTKN2, C4BPA, NLRP13, TGM2, ACADL, NR4A3,
SUSD2, TCIM, DUOXA1, TPRXL, ANKRD29, ANO1, EPAS1, OSMR, FMO2, LAD1, DLC1, SLC46A2, SLC34A2, BMP15, H1-1, LPCAT1, TRIM77, LTBP2, SFTA3, ABLIM3, TUBB8P9, EMP2, STEAP3, BNC1, CEMIP2,
ATP10A, A2M, CNOT12, MSR1, LAMP3, SLC39A8, ARHGEF12, ANXA8L1, AQP5, PADI6, SLK, NPNT, VEGFD, CD151, BHLHE40, IQGAP1, CYBRD1, HAS3, PRH1, CELSR1, CPM, TECTA, KRT7, YAP1, DSP,
GAL, COL17A1, FOLR1, NEDD9, ZP3, CPD, KRT81, CCNB3, ALDH2, WWC2, C1QB, RBMS2, PLA2G4F, CTSE, MET, BMPR2, ARHGEF34P, RAMP3, HTN3, TBC1D2, GALNT10, RP1-253B10.1, JCAD, IL1R1, GPR39,
PRX, ZP1, TGFBI, ANXA8, SPRING1, PHF8, PTPN21, TUBB8P10, GGTLC1, LAMA2, OOSP2, NIBAN2, ATP13A4, SDR16C5, TNFSF13, FNDC3B, CST5, CH507-42P11.8, KCNS3, LIMD1, EFCAB14, TNS4, COL6A6, ABCA3, SFTPA1,
NLRP4, IL33, SLC22A3, SLC22A31, PRB3, SDC1, STEAP4, PABPN1L, NLRP9, EZHIP, PNLIPRP3, SMR3B, AGER, CAV1, ZHX3, SCGB3A2, FBXO10, GEMIN5, SNX25, FCN3, AQP1, PPP1R13B, TUBB8P8, STATH
